GO term: base-excision repair, AP site formation via deaminated base removal
Species: Dictyostelium discoideum
Database: Gene Ontology annotations
Description: A base-excision repair, AP site formation process occurring via excision of a deaminated base.
Identifier: GO:0097510
Parent terms: is a base-excision repair, AP site formation
Aspect: biological process
Evidence codes: IBA biological aspect of ancestor

Genes annotated directly (2):
- uglA (uracil glycosylase): involved in, IBA
- uglB (uracil glycosylase): involved in, IBA
